UDP-N-acetylglucosamine-lysosomal-enzyme N-acetylglucosaminephosphotransferase activity (GO:0003976)
Homo sapiens, miEAA, GO Annotations indirect mature

microRNAs (73):
- hsa-miR-377-5p
- hsa-miR-558
- hsa-miR-548aq-3p
- hsa-miR-548am-3p
- hsa-miR-6499-3p
- hsa-miR-4487
- hsa-miR-4668-5p
- hsa-miR-548j-3p
- hsa-miR-3153
- hsa-miR-371a-5p
- hsa-miR-548f-5p
- hsa-miR-548aw
- hsa-miR-1247-3p
- hsa-miR-519b-3p
- hsa-miR-6086
- hsa-miR-372-5p
- hsa-miR-616-5p
- hsa-miR-4264
- hsa-miR-548c-3p
- hsa-miR-519d-3p
- hsa-miR-519c-3p
- hsa-miR-3529-3p
- hsa-miR-4797-3p
- hsa-miR-20b-5p
- hsa-miR-548ae-3p
- hsa-miR-548t-5p
- hsa-miR-4295
- hsa-miR-20a-5p
- hsa-miR-1468-3p
- hsa-miR-519a-3p
- hsa-miR-25-5p
- hsa-miR-3129-3p
- hsa-miR-19a-3p
- hsa-miR-3613-3p
- hsa-miR-548aj-3p
- hsa-miR-548ah-3p
- hsa-miR-548o-3p
- hsa-miR-3646
- hsa-miR-5186
- hsa-miR-5571-5p
- hsa-miR-615-3p
- hsa-miR-98-5p
- hsa-miR-548g-5p
- hsa-miR-454-3p
- hsa-miR-6739-5p
- hsa-miR-606
- hsa-miR-5093
- hsa-miR-5582-3p
- hsa-miR-17-5p
- hsa-miR-93-5p
- hsa-miR-6516-5p
- hsa-miR-3065-5p
- hsa-miR-301b-3p
- hsa-miR-106a-5p
- hsa-miR-130a-3p
- hsa-miR-455-3p
- hsa-miR-19b-3p
- hsa-miR-130b-3p
- hsa-miR-526b-3p
- hsa-miR-5583-5p
- hsa-miR-371b-5p
- hsa-miR-548x-5p
- hsa-miR-3160-3p
- hsa-miR-6733-5p
- hsa-miR-106b-5p
- hsa-miR-548aj-5p
- hsa-miR-658
- hsa-miR-373-5p
- hsa-miR-301a-3p
- hsa-miR-548az-5p
- hsa-miR-3666
- hsa-miR-548x-3p
- hsa-miR-1323
